Curated Gene Ontology annotations of one organism
Evidence codes: IDA direct assay

UDP-glucosyltransferase activity (molecular function, GO:0035251)
- UGT85A24 (7-deoxyloganetin glucosyltransferase): enables, IDA PMID:21799001

Organism: Gardenia jasminoides
